Organism: Homo sapiens
Source: miEAA, GO Annotations indirect mature

microRNAs (124):
- hsa-miR-3139
- hsa-miR-3976
- hsa-let-7a-5p
- hsa-miR-6734-5p
- hsa-miR-147a
- hsa-miR-362-3p
- hsa-miR-5100
- hsa-miR-4270
- hsa-miR-4457
- hsa-miR-423-5p
- hsa-miR-320a-3p
- hsa-miR-4441
- hsa-miR-125b-2-3p
- hsa-miR-5196-5p
- hsa-miR-4642
- hsa-miR-484
- hsa-miR-5588-5p
- hsa-miR-6851-5p
- hsa-miR-4269
- hsa-miR-185-5p
- hsa-miR-590-3p
- hsa-miR-186-5p
- hsa-miR-6780b-5p
- hsa-miR-7515
- hsa-miR-3622a-5p
- hsa-miR-3151-3p
- hsa-miR-146a-5p
- hsa-miR-6715b-5p
- hsa-miR-4667-3p
- hsa-miR-3911
- hsa-miR-3622b-3p
- hsa-miR-4524b-3p
- hsa-miR-4710
- hsa-miR-7106-3p
- hsa-miR-181a-2-3p
- hsa-miR-1233-3p
- hsa-miR-7854-3p
- hsa-miR-6799-5p
- hsa-miR-4731-3p
- hsa-miR-193b-5p
- hsa-miR-335-5p
- hsa-miR-149-3p
- hsa-miR-574-5p
- hsa-miR-2053
- hsa-miR-6825-5p
- hsa-miR-6803-3p
- hsa-miR-6738-5p
- hsa-miR-6888-5p
- hsa-miR-4688
- hsa-miR-644a
- hsa-miR-6754-5p
- hsa-miR-3622a-3p
- hsa-miR-888-3p
- hsa-miR-7855-5p
- hsa-miR-4728-5p
- hsa-miR-4733-5p
- hsa-miR-6785-5p
- hsa-miR-4446-5p
- hsa-miR-4747-5p
- hsa-miR-7977
- hsa-miR-3184-5p
- hsa-miR-6509-3p
- hsa-miR-1-3p
- hsa-miR-4469
- hsa-miR-2113
- hsa-miR-6867-5p
- hsa-miR-1914-3p
- hsa-miR-3606-3p
- hsa-miR-143-3p
- hsa-miR-4749-3p
- hsa-miR-6730-3p
- hsa-miR-3202
- hsa-miR-4720-5p
- hsa-miR-6887-5p
- hsa-miR-3160-3p
- hsa-miR-6826-3p
- hsa-miR-1197
- hsa-miR-1324
- hsa-miR-513a-3p
- hsa-miR-329-3p
- hsa-miR-6887-3p
- hsa-miR-513c-3p
- hsa-miR-7845-5p
- hsa-miR-6768-5p
- hsa-miR-4801
- hsa-miR-1225-3p
- hsa-miR-6088
- hsa-miR-6769a-3p
- hsa-miR-6795-3p
- hsa-miR-5010-3p
- hsa-miR-16-5p
- hsa-miR-4708-5p
- hsa-miR-633
- hsa-miR-5194
- hsa-miR-4735-5p
- hsa-miR-8485
- hsa-miR-6855-5p
- hsa-miR-1288-5p
- hsa-miR-3692-3p
- hsa-miR-186-3p
- hsa-miR-4436b-5p
- hsa-miR-6814-5p
- hsa-miR-513b-5p
- hsa-miR-6890-5p
- hsa-miR-4282
- hsa-miR-6743-5p
- hsa-miR-4725-3p
- hsa-miR-3170
- hsa-miR-6883-5p
- hsa-miR-7-5p
- hsa-miR-28-5p
- hsa-miR-708-5p
- hsa-miR-5697
- hsa-miR-129-5p
- hsa-miR-3689d
- hsa-miR-138-2-3p
- hsa-miR-1470
- hsa-miR-30c-5p
- hsa-miR-4271
- hsa-miR-4799-3p
- hsa-miR-4770
- hsa-miR-625-5p
- hsa-miR-6795-5p
- hsa-miR-4775

microRNA set: regulation of calcium ion transmembrane transport via high voltage-gated calcium channel (GO:1902514)
